Organism: Xenopus tropicalis
Source: Gene Ontology annotations
Aspect: molecular function
Evidence codes: IBA biological aspect of ancestor; IEA electronic annotation

Genes annotated directly (1):
- hif1an (hypoxia inducible factor 1 subunit alpha inhibitor): enables, IEA; IBA

GO term: [protein]-asparagine 3-dioxygenase activity
Catalysis of the reaction: peptidyl L-asparagine + 2-oxoglutarate + O2 = peptidyl 3-hydroxy-L-asparagine + succinate + CO2.
Identifier: GO:0036140
Synonyms: peptidyl-asparagine 3-dioxygenase activity
Parent terms: is a 2-oxoglutarate-dependent dioxygenase activity; is a catalytic activity, acting on a protein
